PMC3102668-pone.0019774.s021.xls-LT7 Vs LT6-down Regulation-Human Gene
Homo sapiens, Enrichr library Rummagene signatures

Study: PMC3102668
Set type: gene sets mined from supplementary tables of open-access papers
Resource: https://rummagene.com/

Labelled down (103):
IDH3A MYH2 ATF4 CALM1 DAD1 MEF2C RPS20 PPIL2 CACNG1 TUBA4A UCHL1 NDUFB9 SOD2 ATP1A2 ACYP1 DLST PPP1R3C ACTN2 GPX1 SLC25A5 RPL14 HSPA5 ARAF VPS37A LYPLA1
RXRB PDXK FABP3 VCL HSP90AB1 CFB CCDC6 ATP1A1 HSP90AA1 ETS2 PPP1CB PCK2 ITGA5 PPP1CA ACLY ACACB HADHA ADSL SEPHS2 RPN1 MTA3 SHMT2 PSMB7 LDHB MMP2
CD81 STX7 QDPR CDKN1A COQ5 SEC22B PSMA4 TNC UGP2 EEA1 HPRT1 GLUL HSP90AA4P JAK1 PPA1 HSP90AB3P SSB NCOR2 MAGED1 KEAP1 YWHAH THBS3 F3 GADD45A ABCB6
APH1A TP53 FMO1 PPP2CA SERPINE1 MAOA CFL2 PSMB5 IKBKG ARPC5L PSMC5 AHCY GANAB PPM1A NDST2 THBS1 ATP5F1A HSD17B4 ARG2 FOXO1 NDUFS2 CAMK2D TGM2 ATP6V1H GADD45G
PPP2R1A YWHAZ VCAM1
